loss of viability in stationary phase (part 2 of 4)
Schizosaccharomyces pombe, PomBase single-locus phenotype annotations

A cell population phenotype in which a smaller than normal proportion of cells in the population remains viable after entering stationary phase.

Identifier: FYPO:0000245
Synonyms: decreased longevity; decreased viability in stationary phase; loss of cell population viability in stationary phase; reduced viability in stationary phase
Parent terms: is a abnormal phenotype; is a cell population viability
Child terms with annotated genes: loss of viability in stationary phase upon glucose starvation (39); loss of viability in stationary phase following entry from mitotic G2 phase (3); loss  of viability in stationary phase upon phosphate starvation (1); loss of viability in stationary phase upon sulfur starvation (1)

Genes whose perturbation gives this phenotype, continued:
- tma20: tma20delta (deletion, cell growth assay) PMID:34250083
- ubp5: ubp5delta (deletion, cell growth assay) PMID:34250083
- aif1: aif1delta (deletion, cell growth assay) PMID:34250083
- rpl2101: rpl2101delta (deletion, cell growth assay) PMID:34250083
- slm9: slm9delta (deletion, cell growth assay) PMID:34250083
- uba2: uba2delta (deletion, cell growth assay) PMID:34250083
- rps2402: rps2402delta (deletion, cell growth assay) PMID:34250083; rps2402delta (deletion, cell growth assay) PMID:34984977
- vps1301: vps1301delta (deletion, cell growth assay) PMID:34250083
- rpn501: rpn501delta (deletion, competitive growth assay) PMID:35820914
- rqh1 (RecQ type DNA helicase Rqh1): rqh1delta (deletion, cell growth assay) PMID:34250083
- atg1802: atg1802delta (deletion, cell growth assay) PMID:34250083
- eki1: eki1delta (deletion, cell growth assay) PMID:34250083
- SPOM_SPBC359.01: SPBC359.01delta (deletion, competitive growth assay) PMID:35820914
- pps1: pps1delta (deletion, cell growth assay) PMID:17905925
- urm1: urm1delta (deletion, cell growth assay) PMID:34250083
- iwr1: iwr1delta (deletion, cell growth assay) PMID:34250083
- SPOM_SPAC1F7.11C: SPAC1F7.11cdelta (deletion, competitive growth assay) PMID:35820914
- rad31: rad31delta (deletion, cell growth assay) PMID:34250083; rad31delta (deletion, cell growth assay) PMID:9092625; rad31-1 (unknown, Not assayed or wild type, cell growth assay) PMID:9092625
- SPOM_SPBC12D12.05C (calcium-binding subfamily carrier protein): SPBC12D12.05cdelta (deletion, cell growth assay) PMID:34250083
- mtq1: mtq1delta (deletion, cell growth assay) PMID:34250083
- alr1: alr1delta (deletion, cell growth assay) PMID:34250083
- arg41: arg41delta (deletion, cell growth assay) PMID:34250083
- rnf13: rnf13delta (deletion, cell growth assay) PMID:34250083
- nop16 (ribosome biogenesis protein Nop16): nop16delta (deletion, cell growth assay) PMID:34250083
- cho1: cho1delta (deletion, cell growth assay) PMID:34250083
- rtc3: rtc3delta (deletion, Particle size and count assay) PMID:42129552
- irs4: irs4delta (deletion, cell growth assay) PMID:34250083
- ulp2: ulp2delta (deletion, cell growth assay) PMID:34250083
- kri1: kri1delta (deletion, cell growth assay) PMID:34250083
- atg101: atg101delta (deletion, cell growth assay) PMID:34250083
- ecl2 (protein Ecl2): ecl2delta (deletion, cell growth assay) PMID:21072667
- aip1: aip1delta (deletion, cell growth assay) PMID:34250083
- fnx1: fnx1delta (deletion, cell growth assay) PMID:9710608
- pwi1: pwi1delta (deletion, cell growth assay) PMID:34250083
- arg11: arg11delta (deletion, cell growth assay) PMID:34250083
- mug65: spo73delta (deletion, cell growth assay) PMID:34250083; spo73delta (deletion, competitive growth assay) PMID:35820914
- agn1 (cell wall glucan endo-1,3-alpha-glucosidase Agn1): agn1delta (deletion, cell growth assay) PMID:34250083
- tma22: tma22delta (deletion, cell growth assay) PMID:34250083
- cwf29: cwf29delta (deletion, cell growth assay) PMID:34250083
- mtf2: mtf2::kanMX6 (disruption, Not assayed or wild type, cell growth assay) PMID:29458562
- cgs2: cgs2-1 (unknown, Not assayed or wild type, cell growth assay) PMID:1657594; cgs2delta (deletion, cell growth assay) PMID:9372444; cgs2delta (deletion, cell growth assay) PMID:8557039
- los1: los1delta (deletion, cell growth assay) PMID:34250083
- wis1: wis1delta (deletion, cell growth assay) PMID:34250083; wis1delta (deletion, cell growth assay) PMID:34984977; wis1delta (deletion, cell growth assay) PMID:1756736; 2 more
- cbp8: cbp8delta (deletion, cell growth assay) PMID:34250083; cbp8delta (deletion, competitive growth assay) PMID:35820914
- cpc2: cpc2delta (deletion, cell growth assay) PMID:34250083
- vps20: vps20delta (deletion, cell growth assay) PMID:34250083; vps20delta (deletion, competitive growth assay) PMID:35820914
- rqc2: rqc2delta (deletion, cell growth assay) PMID:34250083
- atp20: atp20delta (deletion, cell growth assay) PMID:34250083
- wbp4: wbp4delta (deletion, cell growth assay) PMID:34250083
- vps36: vps36delta (deletion, cell growth assay) PMID:34250083
- wdr7: wdr7delta (deletion, cell growth assay) PMID:34250083
- pcf3: pcf3delta (deletion, cell growth assay) PMID:34250083
- alp7: alp7delta (deletion, cell growth assay) PMID:34250083
- abp2: abp2delta (deletion, cell growth assay) PMID:34250083
- vps38: vps38delta (deletion, cell growth assay) PMID:34250083
- cki2: cki2delta (deletion, cell growth assay) PMID:34250083
- meu13: meu13delta (deletion, cell growth assay) PMID:34250083
- tps3: tps3delta (deletion, cell growth assay) PMID:34250083
- ade9: ade9delta (deletion, cell growth assay) PMID:34250083
- pex8: pex8delta (deletion, cell growth assay) PMID:34250083
- pan3: pan3delta (deletion, cell growth assay) PMID:34250083
- gcs1: gcs1delta (deletion, cell growth assay) PMID:34250083
- ubp9: ubp9delta (deletion, cell growth assay) PMID:34250083
- ecl1: ecl1-C9S (amino_acid_mutation, Not assayed or wild type, cell growth assay) PMID:28160081; ecl1-C24S (amino_acid_mutation, Not assayed or wild type, cell growth assay) PMID:28160081; ecl1-C6S (amino_acid_mutation, Not assayed or wild type, cell growth assay) PMID:28160081; 1 more
- SPOM_SPBC16G5.17: SPBC16G5.17delta (deletion, competitive growth assay) PMID:35820914
- spo15: spo15delta (deletion, competitive growth assay) PMID:35820914
- rho2: rho2delta (deletion, cell growth assay) PMID:34250083
- SPOM_SPBC16E9.15: SPBC16E9.15delta (deletion, cell growth assay) PMID:34250083
- SPOM_SPBC16C6.01C: SPBC16C6.01cdelta (deletion, cell growth assay) PMID:34250083
- gcn1: gcn1delta (deletion, cell growth assay) PMID:34250083
- msn5: msn5delta (deletion, cell growth assay) PMID:34250083
- leu5: leu5delta (deletion, cell growth assay) PMID:34250083; leu5delta (deletion, cell growth assay) PMID:24463365
- dph1: dph1delta (deletion, cell growth assay) PMID:34250083
- paf1: paf1delta (deletion, cell growth assay) PMID:34250083
- pof4: pof4delta (deletion, cell growth assay) PMID:34250083
- rps3001: rps3001delta (deletion, cell growth assay) PMID:34250083
- cip2: cip2delta (deletion, cell growth assay) PMID:34250083
- alp31: alp31delta (deletion, cell growth assay) PMID:34250083
- mri1: mri1delta (deletion, cell growth assay) PMID:34250083
- puf5: puf5delta (deletion, cell growth assay) PMID:34250083
- SPOM_SPCPB16A4.06C: SPCPB16A4.06cdelta (deletion, cell growth assay) PMID:34250083
- ubc12 (NEDD8-conjugating enzyme Ubc12): ubc12delta (deletion, cell growth assay) PMID:34250083
- sod2: sod2delta (deletion, cell growth assay) PMID:34250083; sod2delta (deletion, cell growth assay) PMID:36174923; sod2delta (deletion, cell growth assay) PMID:26507459
- ntp1: ntp1delta (deletion, cell growth assay) PMID:34250083
- ubx4: ubx4delta (deletion, competitive growth assay) PMID:35820914
- SPOM_SPAC3G6.05: mpv17delta (deletion, cell growth assay) PMID:34250083
- rad13: rad13delta (deletion, cell growth assay) PMID:34250083
- rav1: rav1delta (deletion, cell growth assay) PMID:34250083
- eme1: eme1delta (deletion, cell growth assay) PMID:34250083
- fal1: fal1delta (deletion, cell growth assay) PMID:34250083
- cue1 (CUE domain-containing Cue1/4 family protein): cue1delta (deletion, cell growth assay) PMID:34250083
- spn4: spn4delta (deletion, cell growth assay) PMID:34250083
- alx1 (BRO1 domain-containing protein): alx1delta (deletion, competitive growth assay) PMID:35820914
- SPOM_SPCC645.12C (uncharacterized protein): SPCC645.12cdelta (deletion, cell growth assay) PMID:34250083
- dep1: dep1delta (deletion, cell growth assay) PMID:34250083; dep1delta (deletion, competitive growth assay) PMID:35820914
- cdc2 (cyclin-dependent protein kinase Cdk1/Cdc2): cdc2-L7 (amino_acid_mutation, Not assayed or wild type, cell growth assay) PMID:37128864
- caa1: caa1delta (deletion, cell growth assay) PMID:34250083
- mhf2: mhf2delta (deletion, cell growth assay) PMID:34250083
- SPOM_SPBC713.07C (polyphosphatase): SPBC713.07cdelta (deletion, cell growth assay) PMID:34250083; SPBC713.07cdelta (deletion, competitive growth assay) PMID:35820914
- rpl702: rpl702delta (deletion, cell growth assay) PMID:34250083
- SPOM_SPAC3F10.16C: SPAC3F10.16cdelta (deletion, cell growth assay) PMID:34250083
- cyc3: cyc3delta (deletion, cell growth assay) PMID:18665268
- uap1: uap1delta (deletion, cell growth assay) PMID:34250083
- bun107: bun107delta (deletion, cell growth assay) PMID:34250083
- shm2: shm2delta (deletion, cell growth assay) PMID:34250083
- rpl901: rpl901delta (deletion, cell growth assay) PMID:34250083
- atg7: atg7delta (deletion, cell growth assay) PMID:34250083
- sif2: sif2delta (deletion, cell growth assay) PMID:34250083
- png2: png2delta (deletion, cell growth assay) PMID:34250083
- iec1: iec1delta (deletion, cell growth assay) PMID:34250083
- mga2: mga2delta (deletion, cell growth assay) PMID:34250083
- aim21 (protein Aim21): aim21delta (deletion, cell growth assay) PMID:34250083
- pac2: pac2delta (deletion, cell growth assay) PMID:34250083
- fft3: fft3delta (deletion, cell growth assay) PMID:34250083
- phb2: phb2delta (deletion, cell growth assay) PMID:34250083
- pib2: pib2delta (deletion, cell growth assay) PMID:34250083
- SPOM_SPAC1952.08C: SPAC1952.08cdelta (deletion, cell growth assay) PMID:34250083
- art1: art1delta (deletion, cell growth assay) PMID:34250083
- ckb1: ckb1delta (deletion, cell growth assay) PMID:34250083
- sft1 (SNARE protein Sft1): sft1delta (deletion, cell growth assay) PMID:34250083
- ptc4: ptc4delta (deletion, cell growth assay) PMID:34250083
- rps1702: rps1702delta (deletion, cell growth assay) PMID:34250083
- atp2: atp2delta (deletion, cell growth assay) PMID:34250083
- SPOM_SPBCPT2R1.03: SPBCPT2R1.03delta (deletion, competitive growth assay) PMID:35820914
- did4: did4delta (deletion, cell growth assay) PMID:34250083
- tom6: tom6delta (deletion, cell growth assay) PMID:34250083
- png3: png3delta (deletion, cell growth assay) PMID:34250083
- for3: for3delta (deletion, cell growth assay) PMID:34250083
- vma1: vma1delta (deletion, cell growth assay) PMID:23521895
- pck2: pck2delta (deletion, cell growth assay) PMID:34250083
- SPOM_SPCC63.06: wdr89delta (deletion, cell growth assay) PMID:34984977
- nod1: nod1delta (deletion, cell growth assay) PMID:34250083
- mtl16: mtl16delta (deletion, cell growth assay) PMID:34250083
- SPOM_SPCC1739.01: SPCC1739.01delta (deletion, cell growth assay) PMID:34250083
- tlc4: tlc4delta (deletion, cell growth assay) PMID:34984977
- cwf21: cwf21delta (deletion, cell growth assay) PMID:34250083
- glm1: glm1delta (deletion, cell growth assay) PMID:34250083
- nup40: nup40delta (deletion, cell growth assay) PMID:34250083
- spe2: spe2delta (deletion, cell growth assay) PMID:34250083
- mug57 (protein mug57): mug57delta (deletion, cell growth assay) PMID:34250083
- eta2: eta2delta (deletion, cell growth assay) PMID:34250083
- ppr2: ppr2delta (deletion, cell growth assay) PMID:34250083; ppr2delta (deletion, cell growth assay) PMID:35657410
- met1: met1delta (deletion, cell growth assay) PMID:34250083
- dak2: dak2delta (deletion, competitive growth assay) PMID:35820914
- trk2: trk2delta (deletion, cell growth assay) PMID:34250083; trk2delta (deletion, competitive growth assay) PMID:35820914
- ppk18: ppk18delta (deletion, cell growth assay) PMID:23874875
- pex19: pex19delta (deletion, cell growth assay) PMID:34250083
- apm3: apm3delta (deletion, cell growth assay) PMID:34250083
- rgf1: rgf1delta (deletion, cell growth assay) PMID:34250083
- ssz1: ssz1delta (deletion, cell growth assay) PMID:34250083
- pxa1: pxa1delta (deletion, cell growth assay) PMID:34250083
- rpl1601: rpl1601delta (deletion, cell growth assay) PMID:34250083
- mph1: mph1delta (deletion, cell growth assay) PMID:34250083
- rad3: rad3delta (deletion, Flow cytometry data) PMID:19197239
- obr1: obr1delta (deletion, competitive growth assay) PMID:35820914
- alg5: alg5delta (deletion, cell growth assay) PMID:34250083
- ubp4: ubp4delta (deletion, competitive growth assay) PMID:35820914
- pit1: pit1delta (deletion, cell growth assay) PMID:34250083
- klp5: klp5delta (deletion, cell growth assay) PMID:34250083
- mug105: mug105delta (deletion, cell growth assay) PMID:34250083
- adn3: adn3delta (deletion, cell growth assay) PMID:34250083
- SPOM_SPAC18G6.12C (uncharacterized protein): SPAC18G6.12cdelta (deletion, cell growth assay) PMID:34250083
- gcv1 (glycine decarboxylase T subunit gcv1): gcv1delta (deletion, cell growth assay) PMID:34250083
- vsl1: vsl1delta (deletion, cell growth assay) PMID:34250083
- ppr3: ppr3delta (deletion, cell growth assay) PMID:34250083; ppr3delta (deletion, cell growth assay) PMID:27886462
- rrp17: rrp17delta (deletion, cell growth assay) PMID:34250083
- ubi1: ubi1delta (deletion, cell growth assay) PMID:34250083
- pex12: pex12delta (deletion, cell growth assay) PMID:34250083
- rpl3201 (60S ribosomal protein L32): rpl3201delta (deletion, cell growth assay) PMID:34250083
- rps401: rps401delta (deletion, cell growth assay) PMID:34250083
- pus7: pus7delta (deletion, cell growth assay) PMID:34250083
- mug176: mug176delta (deletion, cell growth assay) PMID:34250083
- apl2 (AP-1 adaptor complex beta subunit Apl2): apl2delta (deletion, cell growth assay) PMID:34250083
- SPOM_SPAC16E8.17C: sca1delta (deletion, cell growth assay) PMID:34250083
- SPOM_SPAC17A2.10C: SPAC17A2.10cdelta (deletion, cell growth assay) PMID:34250083
- snd1: snd1delta (deletion, cell growth assay) PMID:34250083
- mto1 (gamma tubulin complex linker Mto1): mto1delta (deletion, cell growth assay) PMID:34250083
- the13: the13delta (deletion, cell growth assay) PMID:34250083
- mam301: mam301delta (deletion, cell growth assay) PMID:34250083; mam301delta (deletion, competitive growth assay) PMID:35820914
- tea2: tea2delta (deletion, cell growth assay) PMID:34250083
- prs5: prs5delta (deletion, cell growth assay) PMID:34250083
- dbl2: dbl2delta (deletion, cell growth assay) PMID:34250083; dbl2delta (deletion, cell growth assay) PMID:34984977; dbl2delta (deletion, competitive growth assay) PMID:35820914
- def1: def1delta (deletion, cell growth assay) PMID:34250083
- SPOM_SPBC1A4.04: SPBC1A4.04delta (deletion, cell growth assay) PMID:34250083
- swd3: swd3delta (deletion, cell growth assay) PMID:34250083
- tea5: tea5delta (deletion, cell growth assay) PMID:34250083
- win1: win1delta (deletion, competitive growth assay) PMID:35820914; win1-1 (unknown, Not assayed or wild type, cell growth assay) PMID:9450957
- cld1: SPAC6G10.03cdelta (deletion, competitive growth assay) PMID:35820914
- aph1: aph1delta (deletion, cell growth assay) PMID:31538680
- efr3: efr3delta (deletion, cell growth assay) PMID:34250083; efr3delta (deletion, microscopy) PMID:23697806
- thi1: thi1delta (deletion, cell growth assay) PMID:34250083
- snr1: snr1delta (deletion, cell growth assay) PMID:34250083
- SPOM_SPCC825.01: SPCC825.01delta (deletion, cell growth assay) PMID:34250083
- SPOM_SPAC20G8.02: SPAC20G8.02delta (deletion, cell growth assay) PMID:34250083
- ppa1: ppa1delta (deletion, cell growth assay) PMID:31833215
- alg10: alg10delta (deletion, cell growth assay) PMID:34250083
- asn2: asn2delta (deletion, cell growth assay) PMID:34250083
- leu1 (3-isopropylmalate dehydrogenase): leu1delta (deletion, cell growth assay) PMID:34250083
- pgp1: pgp1delta (deletion, cell growth assay) PMID:34250083
- SPOM_SPBC32F12.12C: SPBC32F12.12cdelta (deletion, cell growth assay) PMID:34250083
- ufd2: ufd2delta (deletion, cell growth assay) PMID:34250083; ufd2delta (deletion, competitive growth assay) PMID:35820914
- arg4: arg4delta (deletion, cell growth assay) PMID:34250083
- meu22: meu22delta (deletion, competitive growth assay) PMID:35820914
- spc2: spc2delta (deletion, competitive growth assay) PMID:35820914
- ssd2: ssd2delta (deletion, cell growth assay) PMID:34250083
- SPOM_SPCC4F11.03C: SPCC4F11.03cdelta (deletion, cell growth assay) PMID:34250083
- rpl801: rpl801delta (deletion, cell growth assay) PMID:34250083
- bsd1 (heavy metal ion homeostasis protein): bsd1delta (deletion, cell growth assay) PMID:34250083
- cid13: cid13delta (deletion, cell growth assay) PMID:34250083
- atd1 (aldehyde dehydrogenase): atd1delta (deletion, cell growth assay) PMID:34250083
- atp11: atp11delta (deletion, cell growth assay) PMID:34250083
- laf2: laf2delta (deletion, cell growth assay) PMID:34250083
- sdo1: sdo1delta (deletion, cell growth assay) PMID:34250083
- SPOM_SPBC8E4.03: agm3delta (deletion, competitive growth assay) PMID:35820914
- arb1: arb1delta (deletion, cell growth assay) PMID:34250083
- hsp16 (heat shock protein Hsp16): hsp16delta (deletion, cell growth assay) PMID:34250083
- ubr11 (ubiquitin-protein ligase E3 Ubr11): ubr11delta (deletion, cell growth assay) PMID:34250083
- lac1: lac1delta (deletion, competitive growth assay) PMID:35820914
- gid8: gid8delta (deletion, cell growth assay) PMID:34250083
- spf31: spf31delta (deletion, cell growth assay) PMID:34250083
- spf1: spf1delta (deletion, cell growth assay) PMID:34250083
- erp5: erp5delta (deletion, cell growth assay) PMID:34250083
- ppk26: pan302delta (deletion, cell growth assay) PMID:34250083
- nat2 (N alpha-acetylation related protein Nat2): nat2delta (deletion, cell growth assay) PMID:34250083
- SPOM_SPCC777.06C: SPCC777.06cdelta (deletion, cell growth assay) PMID:34250083
- ypa2 (serine/threonine-protein phosphatase 2A activator 2): ypa2delta (deletion, cell growth assay) PMID:34250083
- mic10: mic10delta (deletion, cell growth assay) PMID:34250083
- hhf1: hhf1delta (deletion, cell growth assay) PMID:34250083
- qcr6: qcr6delta (deletion, cell growth assay) PMID:34250083
- SPOM_SPCC1393.12: SPCC1393.12delta (deletion, cell growth assay) PMID:34250083
- sep1: sep1delta (deletion, cell growth assay) PMID:34250083
- dml1: dml1delta (deletion, cell growth assay) PMID:34250083
- ccr1: ccr1delta (deletion, cell growth assay) PMID:34250083
- ntu2: ntu2delta (deletion, cell growth assay) PMID:34250083; ntu2delta (deletion, competitive growth assay) PMID:35820914
- maa1 (aspartate aminotransferase Maa1): maa1delta (deletion, cell growth assay) PMID:34250083
- deg1: deg1delta (deletion, cell growth assay) PMID:34250083
- cnt6: cnt6delta (deletion, competitive growth assay) PMID:35820914
- aim19: aim19delta (deletion, cell growth assay) PMID:34250083
- hst4: hst4delta (deletion, cell growth assay) PMID:34250083
- SPOM_SPAC1B3.08: SPAC1B3.08delta (deletion, cell growth assay) PMID:34250083; SPAC1B3.08delta (deletion, competitive growth assay) PMID:35820914
- pabp: pabpdelta (deletion, cell growth assay) PMID:34250083
- mpg2 (mannose-1-phosphate guanyltransferase): mpg2delta (deletion, cell growth assay) PMID:34250083
- yos9: yos9delta (deletion, cell growth assay) PMID:34250083; yos9delta (deletion, competitive growth assay) PMID:35820914
- kgd1: kgd1delta (deletion, cell growth assay) PMID:34250083; kgd1delta (deletion, cell growth assay) PMID:34984977
- atp25: atp25delta (deletion, cell growth assay) PMID:34250083
- ade10: ade10delta (deletion, cell growth assay) PMID:34250083
- srp40: srp40delta (deletion, cell growth assay) PMID:34250083
- atg1801: atg1801delta (deletion, cell growth assay) PMID:34250083; atg1801delta (deletion, cell growth assay) PMID:34984977
- pus1 (tRNA/U2 snRNA pseudouridine synthase Lsp1): pus1delta (deletion, cell growth assay) PMID:34250083
- fzo1: fzo1delta (deletion, cell growth assay) PMID:34250083
- cul4 (CLRC complex subunit, cullin 4): cul4delta (deletion, cell growth assay) PMID:34250083
- cgi121: cgi121delta (deletion, cell growth assay) PMID:34250083
- mti2: mti2delta (deletion, cell growth assay) PMID:34250083
- spg4: spg4delta (deletion, cell growth assay) PMID:34250083
- spa1: spa1delta (deletion, cell growth assay) PMID:34250083
- erm2: erm2delta (deletion, competitive growth assay) PMID:35820914
- acb1: acb1delta (deletion, cell growth assay) PMID:34250083
- pik3: pik3delta (deletion, cell growth assay) PMID:34250083
- tim13: tim13delta (deletion, cell growth assay) PMID:34250083
- thi4: thi4delta (deletion, cell growth assay) PMID:34250083
- iqw1: iqw1delta (deletion, cell growth assay) PMID:34250083
- snz1: snz1delta (deletion, cell growth assay) PMID:34250083
- dsc1: dsc1delta (deletion, cell growth assay) PMID:34250083
- coq10: coq10delta (deletion, cell growth assay) PMID:34250083
- hht2: hht2delta (deletion, cell growth assay) PMID:34250083
- not2: not2delta (deletion, cell growth assay) PMID:34250083
- gpp74 (VPS74p family protein): gpp74delta (deletion, cell growth assay) PMID:34250083
- gpx1: gpx1delta (deletion, cell growth assay) PMID:34250083; gpx1delta (deletion, cell growth assay) PMID:34984977; gpx1delta (deletion, cell growth assay) PMID:18162174
- his2: his2delta (deletion, cell growth assay) PMID:34250083; his2delta (deletion, competitive growth assay) PMID:35820914
- ash2: ash2delta (deletion, cell growth assay) PMID:34250083
- abz2: abz2delta (deletion, cell growth assay) PMID:34250083; abz2delta (deletion, competitive growth assay) PMID:35820914
- mrpl39 (mitochondrial ribosomal protein subunit bL33m): mrpl39delta (deletion, cell growth assay) PMID:34984977
- bcs1: bcs1delta (deletion, cell growth assay) PMID:34250083
- mto2: mto2delta (deletion, cell growth assay) PMID:34250083
- amo1: amo1delta (deletion, cell growth assay) PMID:34250083
- shf1: shf1delta (deletion, cell growth assay) PMID:34250083
- hmt2: hmt2delta (deletion, cell growth assay) PMID:34250083
- shm1: shm1delta (deletion, cell growth assay) PMID:34250083
- SPOM_SPBC577.03C: nat9delta (deletion, cell growth assay) PMID:34250083
- cti1: cti1delta (deletion, competitive growth assay) PMID:35820914
- cdc73: cdc73delta (deletion, cell growth assay) PMID:34250083
- fsv1: fsv1delta (deletion, cell growth assay) PMID:34250083
- SPOM_SPAC24B11.07C: SPAC24B11.07cdelta (deletion, cell growth assay) PMID:34250083
- SPOM_SPAP27G11.14C: SPAP27G11.14cdelta (deletion, cell growth assay) PMID:34250083
- yea6: yea6delta (deletion, competitive growth assay) PMID:35820914
- rdl2: rdl2delta (deletion, cell growth assay) PMID:34250083; rdl2delta (deletion, cell growth assay) PMID:34984977
- ptl2: ptl2delta (deletion, cell growth assay) PMID:34250083
- knh2: knh2delta (deletion, cell growth assay) PMID:34250083
- mde1: mde1delta (deletion, cell growth assay) PMID:34250083
- mnl1: mnl1delta (deletion, cell growth assay) PMID:34250083
- sks2: sks2delta (deletion, cell growth assay) PMID:34250083
- cbf12: cbf12delta (deletion, cell growth assay) PMID:34250083
- SPOM_SPBC16H5.12C: SPBC16H5.12cdelta (deletion, cell growth assay) PMID:34250083
- sur2: sur2delta (deletion, cell growth assay) PMID:34250083
- rps1002: rps1002delta (deletion, cell growth assay) PMID:34250083
- yox1: yox1delta (deletion, cell growth assay) PMID:34250083
- met6: met6delta (deletion, cell growth assay) PMID:34250083
- iss10: iss10delta (deletion, cell growth assay) PMID:34250083
- tfs1: tfs1delta (deletion, cell growth assay) PMID:34250083
- nhm1: nhm1delta (deletion, cell growth assay) PMID:34250083
- alg6: alg6delta (deletion, cell growth assay) PMID:34250083
- kin1 (MARK/PAR-1 kinase Kin1): kin1delta (deletion, cell growth assay) PMID:34250083; kin1delta (deletion, competitive growth assay) PMID:35820914
- ppk16: ppk16delta (deletion, cell growth assay) PMID:34250083
- fmo1: fmo1delta (deletion, cell growth assay) PMID:34250083
- rud3: rud3delta (deletion, cell growth assay) PMID:34250083
- ish1: ish1delta (deletion, competitive growth assay) PMID:35820914; ish1delta (deletion, cell growth assay) PMID:11751918
- img2: img2delta (deletion, cell growth assay) PMID:34984977
- bud22: bud22delta (deletion, cell growth assay) PMID:34250083
- scs7: scs7delta (deletion, cell growth assay) PMID:34250083
- pqr1: pqr1delta (deletion, cell growth assay) PMID:34250083
- pyp1: pyp1delta (deletion, cell growth assay) PMID:34984977; pyp1delta (deletion, competitive growth assay) PMID:35820914
- SPOM_SPAC29B12.11C: SPAC29B12.11cdelta (deletion, cell growth assay) PMID:34250083
- aru1: aru1delta (deletion, cell growth assay) PMID:34250083
- shy1: shy1delta (deletion, cell growth assay) PMID:34250083
- ptc1 (serine/threonine protein phosphatase PP2C catalytic subunit Ptc1): ptc1delta (deletion, cell growth assay) PMID:34250083
- SPOM_SPBP4H10.17C (carboxyl methyl esterase): SPBP4H10.17cdelta (deletion, cell growth assay) PMID:34250083
- gpl1 (Gpl1-Gih35-Wdr83 complex RNA-binding subunit): gpl1delta (deletion, cell growth assay) PMID:34250083
- trm6: trm6delta (deletion, cell growth assay) PMID:34250083
- zip1: zip1delta (deletion, cell growth assay) PMID:34250083
- cox17: cox17delta (deletion, cell growth assay) PMID:34250083
- atg14: atg14delta (deletion, cell growth assay) PMID:34250083
- SPOM_SPAC694.02: SPAC694.02delta (deletion, cell growth assay) PMID:34250083; SPAC694.02delta (deletion, competitive growth assay) PMID:35820914
- sdh2: sdh2delta (deletion, cell growth assay) PMID:34250083; sdh2delta (deletion, cell growth assay) PMID:34984977
- bro1: bro1delta (deletion, cell growth assay) PMID:34250083
- cwf12: cwf12delta (deletion, cell growth assay) PMID:34250083
- gbs1: gbs1delta (deletion, cell growth assay) PMID:34250083
- gid7: gid7delta (deletion, cell growth assay) PMID:34250083
- ist1: ist1delta (deletion, competitive growth assay) PMID:35820914
- SPOM_SPNCRNA.941: SPNCRNA.236delta145-922 (partial_nucleotide_deletion, cell growth assay) PMID:34984977
- mug4: mug4delta (deletion, cell growth assay) PMID:34250083
- spn2: spn2delta (deletion, cell growth assay) PMID:34250083
- gep3 (GTPase-like protein): gep3delta (deletion, cell growth assay) PMID:34250083
- SPOM_SPAC57A7.05 (uncharacterized protein): SPAC57A7.05delta (deletion, cell growth assay) PMID:34250083
- SPOM_SPBC21C3.12C: SPBC21C3.12cdelta (deletion, cell growth assay) PMID:34250083
- mss1: mss1delta (deletion, cell growth assay) PMID:34250083; mss1delta (deletion, competitive growth assay) PMID:35820914
- mug106: mug106delta (deletion, cell growth assay) PMID:34250083
- dps1: dps1delta (deletion, cell growth assay) PMID:18665268; dps1delta (deletion, cell growth assay) PMID:24911838
- zrg17: zrg17delta (deletion, cell growth assay) PMID:34250083
- alm1: alm1delta (deletion, cell growth assay) PMID:34250083
- tlh2: tlh2+ (wild_type, Overexpression, cell growth assay) PMID:34464389
- fub2: fub2delta (deletion, cell growth assay) PMID:34250083
- ubp2: ubp2delta (deletion, cell growth assay) PMID:34250083
- SPOM_SPBC4.06: SPBC4.06delta (deletion, cell growth assay) PMID:34250083
- SPOM_SPAC15E1.02C: SPAC15E1.02cdelta (deletion, cell growth assay) PMID:34250083
- SPOM_SPAC23H3.11C: max1delta (deletion, cell growth assay) PMID:34250083
